GO term: pyrimidine-specific mismatch base pair DNA N-glycosylase activity
Species: Macaca mulatta
Database: Gene Ontology annotations
Description: Catalysis of the removal of mismatched pyrimidine bases in DNA. Enzymes with this activity recognize and remove pyrimidines present in mismatches by cleaving the N-C1' glycosidic bond between the target damaged DNA base and the deoxyribose sugar. The reaction releases a free base and leaves an apyrimidinic (AP) site.
Identifier: GO:0008263
Synonyms: G/T-mismatch-specific thymine-DNA glycosylase activity
Parent terms: is a mismatch base pair DNA N-glycosylase activity
Child terms with annotated genes: G/U mismatch-specific uracil-DNA glycosylase activity (1); G/T mismatch-specific thymine-DNA glycosylase activity (1)
Aspect: molecular function
Evidence codes: IBA biological aspect of ancestor; IEA electronic annotation

Genes annotated directly (2):
- MBD4 (methyl-CpG binding domain 4, DNA glycosylase): enables, IEA
- TDG (thymine DNA glycosylase): enables, IBA; IEA
